Organism: Mus musculus
Source: miEAA, miRPathDB GO Biological process mature

microRNAs (12):
mmu-miR-135a-5p, mmu-miR-135b-5p, mmu-miR-23a-3p, mmu-miR-23b-3p, mmu-miR-34a-5p, mmu-miR-34c-5p, mmu-miR-449a-5p, mmu-miR-449b, mmu-miR-449c-5p, mmu-miR-511-5p, mmu-miR-532-5p, mmu-miR-582-5p

microRNA set: positive regulation of keratinocyte differentiation
